Organism: Homo sapiens
Source: miEAA, NPInter mature

microRNAs (3):
- hsa-miR-219a-5p
- hsa-miR-4782-5p
- hsa-miR-410-3p

microRNA set: NONHSAG039734
